myopia
Homo sapiens, Harmonizome dataset DISEASES Text-mining Gene-Disease Association Evidence Scores

A refractive error in which rays of light entering the EYE parallel to the optic axis are brought to a focus in front of the RETINA when accommodation (ACCOMMODATION, OCULAR) is relaxed. This results from an overly curved CORNEA or from the eyeball being too long from front to back. It is also called nearsightedness. (Experimental Factor Ontology, EFO_0003927)

Set type: disease
Association: gene-disease associations from automated text-mining of biomedical literature
Measurement: association by text-mining

Genes (393):
IFITM2, DPT, NYX, COL11A1, COL2A1, ZNF644, LUM, DSE, CACNA1F, GREM2, RASGRF1, PAX6, EPYC, CTSC, FBN1, RPGR, SHISA6, CTNND2, LAMA3, GJD2, DAND5, GRM6, AXL, COL11A2, COL11A2P1,
EHBP1L1, MATK, ZNF469, CLUL1, UMODL1, BLTP3B, PRDM5, SLITRK6, LAMA1, ADAMTS18, CYCS, RADIL, DEPDC4, FUNDC2, BLID, FMOD, EIF2AK3, MYOC, VPS13B, RDH8, VEGFA, DCN, C1QTNF9B, VIPR2, SNTB1,
ZC3H11A, EARS2, FLNA, COL9A1, PRRG3, CHRM5, PPFIA2, ZBTB14, MMP2, LPIN2, CMSS1, ADAMTSL4, PRIMPOL, POLR3A, RDH5, GAB3, ADAMTS17, TEX28P2, TEX28, COL18A1, CHRM1, A1CF, RAB11FIP4, TGFB2, ZMAT4,
ACAN, MAPK8IP3, LRIT3, OPTC, ZNF692, COL1A1, SERPINI2, FKTN, CHRM4, KCNQ5, LRP2, TGFB1, PRELP, FGF2, SPRY3, ADORA2A, MFRP, ADAMTS10, POMGNT1, CNGA2, CRYBA4, CTXN2, STAP2, CLDN19, PDZRN3,
FBXO2, FUT2, GCNT2, OR2B2, POMT2, SLC39A5, RAB39B, CMPK1, BFSP2, BMP8B, KERA, P3H2, GPR34, CDK11A, BMP2, TBX6, DLGAP1, CLDN16, GPR50, OPN1MW2, MYO1D, B3GALNT2, TMLHE, ALDH1A2, BICC1,
TBC1D7, PER1, NIPBL, KCTD5, UTS2B, TIMP2, PMM2, VBP1, KRT12, EMILIN2, OPN1LW, LCK, OPN1MW, IGF2-AS, HSD17B1, POMT1, OAT, ADORA2B, ZWINT, EGR1, ACTC1, POLR3B, UBE3B, CDKN2A, ZNRF3,
PPP1R3B, SIX1, COL9A2, RRH, TH, MYOM1, VIP, FYRD1, PTER, GH2, GPR179, MIPEP, TRPM1, COL15A1, GCG, LYPLAL1, GLIS2, TGIF1, GPANK1, ZIC2, PTPRR, MFAP4, SDCBP, TGFBI, BFSP1,
FBLN1, VSX1, OPN4, CAND1, CELF4, CCT5, FNDC3B, GRIA4, SIX2, FKRP, VEZF1, TUFT1, DAG1, GJA8, RING1, MMP3, LAMA2, CHML, SHH, CLIC2, BANP, SPAG11A, GALNT1, CHST14, ADORA3,
MYL11, PRL, SFRP1, PHACTR1, NOL3, CHRM2, IRX1, DUSP22, SPAG11B, IGF1, ALK, JMJD6, KIR2DL4, LEFTY1, KCNV2, CRYGD, OVGP1, KLK15, GRIA2, SETD2, IRX2, COL8A1, CAMP, FOXF2, HLA-DQB1,
STAB2, UNC119, SIX3, ADCYAP1, KCNJ13, CHAT, FGF10, SETD1A, BGN, DDT, AVIL, AMIGO2, GNAT1, IRX3, MYL12B, RTN1, PDE6A, SH3GL2, ATOH7, TGFB3, GCGR, LRRC4C, TRIM29, RP2, CHRM3,
SELENOF, NRN1, MMP1, GC, TOX, MIR184, USE1, MET, GUCY2D, TTR, MIR98, ROBO2, PRRC2A, SLC30A2, PEPD, TTC8, FOXQ1, PRPF3, WIPF2, MAEA, ADM2, NDP, CNTN3, GTF2H5, FRMD7,
RXRA, GK, TUBB, HADHA, LIM2, DR1, CNTN4, CRYAB, PPT1, BBS7, QKI, FOXC1, COL9A3, UBE2D2, CBS, WASH6P, DUSP4, TSPAN12, SLC6A1, MIRLET7E, TIMP1, BAG6, NOS1, SEMA3A, PRSS21,
CRPPA, CRYAA, ADGRG1, SLC6A11, BBS5, BMP3, LOXL2, ATP6AP1, TENT4A, LMNB2, PTCH1, WDHD1, LRP5, CADM1, RAI1, TAS1R1, EYS, DYNLL1, ARL6, KCNK6, PER2, PHOX2A, HTATIP2, CDC7, ADORA1,
SPAG7, ADD3, PRX, TIMP3, RARB, PENK, CRYGC, BMP5, BCHE, KARS1, DNAH9, WNT2B, SLC17A5, NFIC, NFIX, PRCD, LHX3, MYL12A, SNORA29, HLA-DPB1, BEST1, KLHL17, MMP10, STIL, SGPL1,
DRD2, PAX2, MIR107, FGF19, ADCY9, LTBP3, CRYBB1, FOXL2, PTGFR, MCM8, SCO2, CAVIN1, INSC, CTAG2, ADD2, CLCN6, SIX6, NDUFS4, TGFBR2, OPTN, VCAN, IHH, CUTA, TNFRSF13B, TGFBR3,
MBTPS2, TULP1, OPA3, STX8, HPX, FOS, ACP3, LTBP2, CFAP74, ATF3, COL5A1, ABCB6, EPHA2, SIX4, OR2AG1, AREG, HLA-DQB3, KRT14
